Kinase: STK36 (serine/threonine kinase 36)
Species: Homo sapiens
Database: KEA3, BioGRID 2021 library
Content: binding partners from BioGRID

Interacting proteins (16):
- ARMC6 (armadillo repeat containing 6)
- CDC37 (cell division cycle 37, HSP90 cochaperone)
- CDK5RAP2 (CDK5 regulatory subunit associated protein 2)
- CLNK (cytokine dependent hematopoietic cell linker)
- ETAA1 (ETAA1 activator of ATR kinase)
- FRMPD4 (FERM and PDZ domain containing 4)
- GLI1 (GLI family zinc finger 1)
- GLI2 (GLI family zinc finger 2)
- GLI3 (GLI family zinc finger 3)
- H3C6 (H3 clustered histone 6)
- HSP90AA1 (heat shock protein 90 alpha family class A member 1)
- MAST2 (microtubule associated serine/threonine kinase 2)
- MID1 (midline 1)
- PTEN (phosphatase and tensin homolog)
- STK36 (serine/threonine kinase 36)
- SUFU (SUFU negative regulator of hedgehog signaling)
